Organism: Mus musculus
Source: Alliance of Genome Resources disease annotations
Evidence codes: IEA electronic annotation

Associated genes (1):
- Rnpc3 (RNA-binding region (RNP1, RRM) containing 3): implicated via orthology, IEA based on RNPC3 (Hsa)

Disease: combined or isolated pituitary growth hormone deficiency 7
A combined pituitary hormone deficiency that has material basis in compound heterozygous mutation in the RNPC3 gene on chromosome 1p21.
Identifier: DOID:0061016
Synonyms: CPHD7; IGHD5; isolated growth hormone deficiency, type 5; isolated growth hormone deficiency type V; RNPC3-related disorder
Parent terms: is a autosomal recessive disease; is a isolated growth hormone deficiency; is a combined pituitary hormone deficiency
